Gene set: transcription, DNA-templated (GO:0006351)
Species: Caenorhabditis elegans
Database: WormEnrichr library GO Biological Process 2018
Set type: genes annotated to a Gene Ontology biological process

Genes (31):
aha-1, ama-1, ash-2, C50F4.12, cdk-7, ceh-37, ckk-1, gtf-2H1, hif-1, hlh-1, hlh-2, hlh-3, hlh-6, mter-4, mxl-3, pqn-51, pyp-1, ref-2, rpom-1, sbp-1, sig-7, T24G10.2, taf-6.1, taf-6.2, taf-9,
tbp-1, tftc-3, tlf-1, ttx-1, xpd-1, zip-2
